# SRPK1 (SRSF protein kinase 1)

Organism: Homo sapiens
Source: KEA3, Cheng.KSIN library
Content: kinase-substrate interactions compiled by Cheng and colleagues

Substrates (19):
- SRSF1 (serine and arginine rich splicing factor 1)
- STK16 (serine/threonine kinase 16)
- MDM2 (MDM2 proto-oncogene)
- RBM4 (RNA binding motif protein 4)
- PPP1R13L (protein phosphatase 1 regulatory subunit 13 like)
- MTA1 (metastasis associated 1)
- PRKACA (protein kinase cAMP-activated catalytic subunit alpha)
- OTUD7B (OTU deubiquitinase 7B)
- MLX (MAX dimerization protein MLX)
- MAPK7 (mitogen-activated protein kinase 7)
- MDFI (MyoD family inhibitor)
- MDM4 (MDM4 regulator of p53)
- HNRNPK (heterogeneous nuclear ribonucleoprotein K)
- NOL7 (nucleolar protein 7)
- PRDM1 (PR/SET domain 1)
- HLCS (holocarboxylase synthetase)
- NFATC4 (nuclear factor of activated T cells 4)
- RBM8A (RNA binding motif protein 8A)
- PHB2 (prohibitin 2)
